cyclin-dependent protein serine/threonine kinase activity
Homo sapiens, Harmonizome dataset GO Molecular Function Annotations

Catalysis of the reactions: ATP + protein serine = ADP + protein serine phosphate, and ATP + protein threonine = ADP + protein threonine phosphate. This reaction requires the binding of a regulatory cyclin subunit and full activity requires stimulatory phosphorylation by a CDK-activating kinase (CAK). (Gene Ontology, GO_0004693)

Link: http://amigo.geneontology.org/amigo/term/GO:0004693
Set type: molecular function
Association: gene-molecular function associations from curated gene annotations
Measurement: association by literature curation

Genes (32):
CDK13 CDK5R1 CDKL4 CDK3 CDK16 CDK2 CDK12 CDK18 CDK1 CDK11B MAK CDK15 CILK1 CDK11A CDK20 CCND3 CCNK CDK19 CDK9 CDK10 CDKL3 CDK8 CDKL2 CDKL5 CDK17
CDK14 CDK7 CDK6 CDKL1 MOK CDK5 CDK4
